# Delayed ability to stand

Organism: Homo sapiens
Source: Human Phenotype Ontology gene annotations

A failure to achieve the ability to stand up at an appropriate developmental stage. Most children begin to walk alone at 11 to 15 months of age. On average, children can stand while holding on at the age of 9 to 10 months, can pull up to stand and walk with one hand being held at 12 months, and can stand alone and walk well at 18 months.

Genes with this phenotype in their diseases (24):
- MED16 (mediator complex subunit 16): Guillouet-Gordon syndrome (OMIM:621220, 1/1)
- MPZ (myelin protein zero): neuropathy, congenital hypomyelinating, 2 (OMIM:618184, 1/1)
- IFT140 (intraflagellar transport 140): Cranioectodermal dysplasia 5 (OMIM:621180, 1/1)
- ZNF407 (zinc finger protein 407): short stature, impaired intellectual development, microcephaly, hypotonia, and ocular anomalies (OMIM:619557, 1/2)
- CLCNKB (chloride voltage-gated channel Kb): Bartter syndrome type 4 (ORPHA:89938, frequent)
- JKAMP (JNK1/MAPK8 associated membrane protein): neurodevelopmental disorder with seizures and impaired intellectual and language development (OMIM:621533, 2/2)
- SDHB (succinate dehydrogenase complex iron sulfur subunit B): mitochondrial complex 2 deficiency, nuclear type 4 (OMIM:619224, 1/1)
- DNM1L (dynamin 1L): encephalopathy, lethal, due to defective mitochondrial peroxisomal fission 1 (OMIM:614388, 3/3)
- BSND (barttin CLCNK type accessory subunit beta): Bartter syndrome type 4 (ORPHA:89938, frequent)
- DOLK (dolichol kinase): DK1-CDG (ORPHA:91131, occasional)
- CLCNKA (chloride voltage-gated channel Ka): Bartter syndrome type 4 (ORPHA:89938, frequent)
- ALMS1 (ALMS1 centrosome and basal body associated protein): Alström syndrome (ORPHA:64, occasional)
- COL12A1 (collagen type XII alpha 1 chain): Myopathic Ehlers-Danlos syndrome (ORPHA:536516, frequent)
- PHEX (phosphate regulating endopeptidase X-linked): X-linked hypophosphatemia (ORPHA:89936, frequent)
- DLAT (dihydrolipoamide S-acetyltransferase): Pyruvate dehydrogenase E2 deficiency (ORPHA:79244, frequent)
- PPFIA3 (PPFI scaffold protein A3): PPFIA3-related neurodevelopmental disorder (OMIM:621122, 1/2)
- GAA (alpha glucosidase): Glycogen storage disease due to acid maltase deficiency, infantile onset (ORPHA:308552, very frequent)
- KIDINS220 (kinase D interacting substrate 220): spastic paraplegia, intellectual disability, nystagmus, and obesity (OMIM:617296, 1/1)
- PPP2R5C (protein phosphatase 2 regulatory subunit B'gamma): Houge-Janssens syndrome 4 (OMIM:621185, 8/13)
- AHDC1 (AT-hook DNA binding motif containing 1): AHDC1-related intellectual disability - obstructive sleep apnea - mild dysmorphism syndrome (OMIM:615829, 1/1)
- TTC5 (tetratricopeptide repeat domain 5): neurodevelopmental disorder with cerebral atrophy and variable facial dysmorphism (OMIM:619244, 10/11)
- SCN2A (sodium voltage-gated channel alpha subunit 2): episodic ataxia, type 9 (OMIM:618924, 1/1)
- DPM3 (dolichyl-phosphate mannosyltransferase subunit 3, regulatory): muscular dystrophy-dystroglycanopathy type B15 (OMIM:618992, 1/1)
- ITPR1 (inositol 1,4,5-trisphosphate receptor type 1): spinocerebellar ataxia type 29 (OMIM:117360, 2/2); aniridia-cerebellar ataxia-intellectual disability syndrome (OMIM:206700, 5/5)

Identifier: HP:0025335
Parent terms: is a Delayed gross motor development
